Regulator (lncRNA or gene): UC.134 (long non-coding RNA uc.134)
Species: Homo sapiens
Database: LncTarD

Negatively regulated targets (2):
- LATS1 (large tumor suppressor kinase 1): Hepatocellular carcinoma, cell proliferation(-);cell metastasis(-);cell invasion(-); PMID 28420424
- YAP1 (Yes1 associated transcriptional regulator): Hepatocellular carcinoma, cell proliferation(-);cell metastasis(-);cell invasion(-); PMID 28420424
